Organism: Saccharomyces cerevisiae S288C
Source: Alliance of Genome Resources disease annotations
Evidence codes: IEA electronic annotation; IMP mutant phenotype; ISS sequence or structural similarity

Associated genes (2):
- NPL3 (mRNA-binding protein NPL3): marker via orthology, IEA based on SRSF6 (Hsa)
- MRE11 (MRX complex nuclease subunit): implicated, IMP PMID:34075539; ISS based on MRE11 (Hsa) PMID:34075539

Further genes annotated to more specific terms (11):
OGG1, YKU70, CAC2, CLF1, CAK1, DBP2, GTT2, YKU80, RAD57, EST2, RTG3

Disease: skin cancer
An integumentary system cancer located in the skin that is the uncontrolled growth of abnormal skin cells.
Identifier: DOID:4159
Synonyms: cancer of skin; cancer of the skin; CA - skin cancer; malignant neoplasm of skin; melanoma and non-melanoma skin cancer; skin cancers
Parent terms: is a integumentary system cancer; is a Skin Neoplasms
Child terms with annotated genes: skin carcinoma (5); skin melanoma (6)
